Relations of Homo sapiens LIMK2 in MSigDB transcription factor motif sets, through Pathway Commons

LIMK2 has its expression controlled by EBF2; ETS2; FOXO1; FOXO4; GABPA; GABPB2; GTF3A; JUN; LEF1; MAZ; MEIS1; OR5I1; PAX2; PAX4; REPIN1; RUNX1; RXRA; STAT4; TCF3; ZEB1.